Organism: Homo sapiens
Source: Enrichr library Rummagene kinases
Set type: gene sets mined from supplementary tables of open-access papers
Resource: https://rummagene.com/

Genes (308):
ACSS2, ADAMTS1, AGPAT1, AKAP12, ALG8, ALOX12, ALOX15B, AP1M1, AP4S1, APAF1, APBB1, ARPC1B, ASXL1, ATP5MC3, AXIN1, AXL, B3GNT3, B4GALT5, BCAT1, BCL2A1, BCL6, BIRC5, BRIP1, BTK, C1S,
C5, CASP1, CASP4, CASP5, CAVIN1, CBX6, CCL20, CCNF, CCNG1, CCT3, CCT5, CCT8, CD3G, CD55, CDC20, CDC23, CDC45, CDCA8, CDK10, CDK2, CDK4, CDKN2A, CDKN2B, CDKN2D, CENPA,
CETN2, CGRRF1, CHAF1A, CIDEA, CLPP, COL1A2, COL4A2, CORO1A, CPVL, CTBP2, CYBA, CYC1, CYTH3, DAD1, DAP, DBI, DCBLD2, DGKD, DHFR, DHFR2, DHODH, DIDO1, DNAJA1, DNMT1, DTYMK,
DUOX1, E2F2, EBP, ECI2, EDN1, EEF1G, EGLN3, EHMT2, EIF4EBP2, EIF4G1, EIF5A, EIF5AL1, ETS1, ETV5, FADS2, FBXO5, FDFT1, FDPS, FEN1, FH, FHOD1, FOSB, FOXO1, FUBP1, GADD45G,
GAS2, GFPT2, GLMN, GLO1, GRN, GTF3C4, GTSE1, H1-0, HARS1, HDAC1, HDAC3, HDAC7, HDGF, HELLS, HIPK3, HLCS, HMGCR, HNRNPA1, HNRNPA1L2, HNRNPA1L3, HNRNPDL, HNRNPH1, HNRNPR, HNRNPUL1, HOXB3,
HSD17B10, HTATSF1, IAPP, IDH3G, IER3, IL1B, IL7R, ING1, IPO9, IRAK1, IRF4, JMJD7-PLA2G4B, KCNN4, KCTD12, KIF4A, KIF4B, KIFC2, KLHDC3, KLK5, KPNB1, KRT1, KRT8, LASP1, LDHA, LDLR,
LGALS7, LGALS7B, LIPG, LLGL1, LOXL2, LSM2, MAFK, MAPRE1, MAT2B, MCM2, MCM4, MED27, MLPH, MPO, MRPL12, MRPL19, MRPL22, MRPL36, MRPS2, MSH2, MT1X, MT2A, MTMR1, MVD, MXI1,
NCK1, NDRG3, NDUFC2, NDUFC2-KCTD14, NDUFS3, NKX3-2, NLRP2, NLRP7, NR2F2, NSD2, NSDHL, NUP153, NUP50, NUP62, NUP93, OAZ2, P3H2, PACSIN2, PALM2AKAP2, PARK7, PARP1, PAWR, PBX2, PCBP2, PCCB,
PDXP, PFAS, PFN1, PGF, PGM2, PHB1, PHF19, PIGU, PLA2G4B, PLAUR, PLK1, PLK4, PLOD2, POLA1, POLA2, POLD3, POLE, POLE3, POLM, POLR2F, PPM1G, PPP1CC, PRPF19, PRPSAP2, PSMB6,
PSMC3, PSMF1, PTBP1, PTGS1, PTN, PTPA, PTPN1, PTTG1IP, QSOX1, RACGAP1, RAD1, RBBP7, RBM3, RFC3, RHOF, RPL22, SDHA, SERPINH1, SET, SETSIP, SGK1, SGTA, SHC1, SIX2, SLC16A3,
SLC26A2, SMC1A, SNRPA, SNRPB, SNRPB2, SOX9, SPAG5, SPINK5, SRSF10, SRSF2, SSR1, ST6GALNAC4, STK10, STK35, SUMO1, SUMO2, TACC1, TARDBP, TCF19, TERF1, TEX10, TFCP2, TFDP1, TFDP3, THBS1,
TIMELESS, TIMM23, TIMM23B, TIMP1, TK1, TLR2, TMLHE, TNFRSF1A, TNFRSF21, TNFSF13, TNFSF9, TOMM34, TRAF1, TREM2, TRPC3, TSPAN17, TXNRD2, UBD, UBE2C, UBOX5, UCP2, UHRF1, UNC13D, UNC5B, USP43,
VIP, VIPR1, VPS45, WFDC2, XRCC6, XRN2, YBX1, ZFPM2

Gene list: PMC3161069-pone.0023849.s005.xls-CDK1-Changed-Genes-DG Txt over-Unnamed 2 CDK1
Study: PMC3161069
